Organism: Bos taurus
Source: Gene Ontology annotations
Aspect: biological process
Evidence codes: IEA electronic annotation

Genes annotated directly (1):
- APPL2 (adaptor protein, phosphotyrosine interacting with PH domain and leucine zipper 2): involved in, IEA

Further genes annotated to more specific terms (4):
CNTF, GDPD2, PTN, WNT5A

GO term: negative regulation of neural precursor cell proliferation
Any process that stops, prevents, or reduces the frequency, rate or extent of neural precursor cell proliferation.
Identifier: GO:2000178
Parent terms: is a negative regulation of cell population proliferation; is a regulation of neural precursor cell proliferation
Regulates: negatively regulates neural precursor cell proliferation
Child terms with annotated genes: negative regulation of neuroblast proliferation (1); negative regulation of oligodendrocyte progenitor proliferation (2); negative regulation of cell proliferation in midbrain (1)
